Gene list: CD2AP
Species: Homo sapiens
Database: Harmonizome dataset NURSA Protein-Protein Interactions
Description: CD2-associated protein. This gene encodes a scaffolding molecule that regulates the actin cytoskeleton. The protein directly interacts with filamentous actin and a variety of cell membrane proteins through multiple actin binding sites, SH3 domains, and a proline-rich region containing binding sites for SH3 domains. The cytoplasmic protein localizes to membrane ruffles, lipid rafts, and the leading edges of cells. It is implicated in dynamic actin remodeling and membrane trafficking that occurs during receptor endocytosis and cytokinesis. Haploinsufficiency of this gene is implicated in susceptibility to glomerular disease. [provided by RefSeq, Jul 2008] (NCBI Entrez Gene Database, 23607)
Link: http://www.ncbi.nlm.nih.gov/gene/23607
Set type: interacting protein
Association: protein-protein associations by co-occurrence of proteins in complexes recovered using IP-MS
Measurement: protein complex by immuno-precipitation followed by mass spectrometry

Genes (3):
CAPZA1, SH3KBP1, CAPZB
